Organism: Aspergillus nidulans FGSC A4
Source: Gene Ontology annotations
Aspect: cellular component
Evidence codes: IBA biological aspect of ancestor

Genes annotated directly (1):
- ANIA_02439 (protein sldB): part of, IBA

GO term: bub1-bub3 complex
Protein complex that associates with the kinetochores.
Identifier: GO:1990298
Parent terms: is a protein-containing complex
